Organism: Homo sapiens
Source: Enrichr library lncHUB lncRNA Co-Expression
Set type: genes whose expression correlates most with the named gene across public RNA-seq samples
Resource: https://amp.pharm.mssm.edu/lnchub/

Genes (100):
- CORO1A (coronin 1A)
- FCRL3 (Fc receptor like 3)
- COMMD1 (copper metabolism domain containing 1)
- CD83 (CD83 molecule)
- CENPM (centromere protein M)
- RGS13 (regulator of G protein signaling 13)
- SERPINA9 (serpin family A member 9)
- CLEC17A (C-type lectin domain containing 17A)
- CD79B (CD79b molecule)
- NIBAN3 (niban apoptosis regulator 3)
- LPXN (leupaxin)
- RNASEH2C (ribonuclease H2 subunit C)
- BATF (basic leucine zipper ATF-like transcription factor)
- CD72 (CD72 molecule)
- PLA2G2D (phospholipase A2 group IID)
- CD79A (CD79a molecule)
- GNGT2 (G protein subunit gamma transducin 2)
- WAS (WASP actin nucleation promoting factor)
- CD19 (CD19 molecule)
- GRAP (GRB2 related adaptor protein)
- SPATC1 (spermatogenesis and centriole associated 1)
- HCLS1 (hematopoietic cell-specific Lyn substrate 1)
- FERMT3 (FERM domain containing kindlin 3)
- IZUMO4 (IZUMO family member 4)
- POLD4 (DNA polymerase delta 4, accessory subunit)
- PTPRCAP (protein tyrosine phosphatase receptor type C associated protein)
- SP140 (SP140 nuclear body protein)
- LTB (lymphotoxin beta)
- HMHB1 (histocompatibility minor HB-1)
- MCOLN2 (mucolipin TRP cation channel 2)
- MS4A1 (membrane spanning 4-domains A1)
- TNFRSF17 (TNF receptor superfamily member 17)
- MFNG (MFNG O-fucosylpeptide 3-beta-N-acetylglucosaminyltransferase)
- P2RX5 (purinergic receptor P2X 5)
- SPMIP7 (sperm microtubule inner protein 7)
- SHISA8 (shisa family member 8)
- NCF1 (neutrophil cytosolic factor 1)
- DNAJC5B (DnaJ heat shock protein family (Hsp40) member C5 beta)
- GMFG (glia maturation factor gamma)
- GCSAM (germinal center associated signaling and motility)
- CD22 (CD22 molecule)
- NLRP11 (NLR family pyrin domain containing 11)
- SHLD1 (shieldin complex subunit 1)
- LTA (lymphotoxin alpha)
- LYL1 (LYL1 basic helix-loop-helix family member)
- TLR9 (toll like receptor 9)
- MAP4K1 (mitogen-activated protein kinase kinase kinase kinase 1)
- BORCS8-MEF2B (BORCS8-MEF2B readthrough)
- BLK (BLK proto-oncogene, Src family tyrosine kinase)
- CD37 (CD37 molecule)
- ELL3 (elongation factor for RNA polymerase II 3)
- TLR10 (toll like receptor 10)
- TRIM42 (tripartite motif containing 42)
- IL21R (interleukin 21 receptor)
- LIMD2 (LIM domain containing 2)
- PCED1B (PC-esterase domain containing 1B)
- SH2B2 (SH2B adaptor protein 2)
- EBI3 (Epstein-Barr virus induced 3)
- DTNBP1 (dystrobrevin binding protein 1)
- SHISAL2A (shisa like 2A)
- MEF2B (myocyte enhancer factor 2B)
- LY86 (lymphocyte antigen 86)
- TNFRSF13B (TNF receptor superfamily member 13B)
- IL4 (interleukin 4)
- KLHL6 (kelch like family member 6)
- TZMP1 (transition zone microprotein 1)
- HCST (hematopoietic cell signal transducer)
- POU2F2 (POU class 2 homeobox 2)
- VAV1 (vav guanine nucleotide exchange factor 1)
- STAG3 (STAG3 cohesin complex component)
- CLECL1 (C-type lectin like 1)
- SEPTIN1 (septin 1)
- ZC3H12D (zinc finger CCCH-type containing 12D)
- BFSP2 (beaded filament structural protein 2)
- CNR2 (cannabinoid receptor 2)
- CARMIL2 (capping protein regulator and myosin 1 linker 2)
- PTTG2 (pituitary tumor-transforming 2)
- NFKBID (NFKB inhibitor delta)
- PAX5 (paired box 5)
- SASH3 (SAM and SH3 domain containing 3)
- TIPE2 (TNF alpha induced protein 8 like 2)
- SIT1 (signaling threshold regulating transmembrane adaptor 1)
- HLA-DOB (major histocompatibility complex, class II, DO beta)
- IRAG2 (inositol 1,4,5-triphosphate receptor associated 2)
- RHOH (ras homolog family member H)
- DTX1 (deltex E3 ubiquitin ligase 1)
- VPREB3 (V-set pre-B cell surrogate light chain 3)
- KBTBD8 (kelch repeat and BTB domain containing 8)
- CXCR5 (C-X-C motif chemokine receptor 5)
- TBC1D10C (TBC1 domain family member 10C)
- TNFRSF13C (TNF receptor superfamily member 13C)
- ICAM3 (intercellular adhesion molecule 3)
- CD48 (CD48 molecule)
- RAB4B (RAB4B, member RAS oncogene family)
- CD27 (CD27 molecule)
- NFKBIE (NFKB inhibitor epsilon)
- FCRL2 (Fc receptor like 2)
- CORO1B (coronin 1B)
- TFEB (transcription factor EB)
- POU2AF1 (POU class 2 homeobox associating factor 1)

Gene set: LINC01353
